Organism: Gallus gallus
Source: Gene Ontology annotations
Aspect: molecular function
Evidence codes: IEA electronic annotation; IGI genetic interaction

Genes annotated directly (2):
- SLC11A1 (solute carrier family 11 member 1): enables, IGI with UniProtKB:P38356 PMID:17932044
- SLC11A2 (solute carrier family 11 member 2): enables, IEA

Further genes annotated to more specific terms (34):
- A0A8V0YTP2
- ATP2C1 (ATPase secretory pathway Ca2+ transporting 1)
- ATP2C2 (ATPase secretory pathway Ca2+ transporting 2)
- ATP7A (ATPase, Cu++ transporting, alpha polypeptide)
- ATP7B (ATPase copper transporting beta)
- MCOLN1 (mucolipin 1)
- MCOLN2 (mucolipin 2)
- SLC25A28 (solute carrier family 25 member 28)
- SLC25A37 (solute carrier family 25 (mitochondrial iron transporter), member 37)
- SLC30A1 (solute carrier family 30 member 1)
- SLC30A10 (solute carrier family 30 member 10)
- SLC30A2 (solute carrier family 30 member 2)
- SLC30A3 (solute carrier family 30 member 3)
- SLC30A4 (solute carrier family 30 member 4)
- SLC30A5 (solute carrier family 30 member 5)
- SLC30A6 (solute carrier family 30 member 6)
- SLC30A7 (solute carrier family 30 member 7)
- SLC30A8 (solute carrier family 30 member 8)
- SLC30A9 (solute carrier family 30 member 9)
- SLC31A1 (solute carrier family 31 member 1)
- SLC31A2 (solute carrier family 31 member 2)
- SLC39A10 (solute carrier family 39 member 10)
- SLC39A11 (solute carrier family 39 member 11)
- SLC39A12 (solute carrier family 39 member 12)
- SLC39A13 (solute carrier family 39 member 13)
- SLC39A3 (solute carrier family 39 member 3)
- SLC39A5 (solute carrier family 39 member 5)
- SLC39A6 (solute carrier family 39 member 6)
- SLC39A8 (solute carrier family 39 member 8)
- SLC39A9 (solute carrier family 39 member 9)
- SLC40A1 (solute carrier family 40 member 1)
- SLC46A3 (solute carrier family 46 member 3)
- TMEM165 (transmembrane protein 165)
- TRPM2 (transient receptor potential cation channel subfamily M member 2)

GO term: transition metal ion transmembrane transporter activity
Enables the transfer of transition metal ions from one side of a membrane to the other. A transition metal is an element whose atom has an incomplete d-subshell of extranuclear electrons, or which gives rise to a cation or cations with an incomplete d-subshell. Transition metals often have more than one valency state. Biologically relevant transition metals include vanadium, manganese, iron, copper, cobalt, nickel, molybdenum and silver.
Identifier: GO:0046915
Parent terms: is a metal ion transmembrane transporter activity
Child terms with annotated genes: copper ion transmembrane transporter activity (7); iron ion transmembrane transporter activity (7); manganese ion transmembrane transporter activity (7); zinc ion transmembrane transporter activity (21); silver ion transmembrane transporter activity (1); cadmium ion transmembrane transporter activity (2); cobalt ion transmembrane transporter activity (1); nickel cation transmembrane transporter activity (1)
